Organism: Mus musculus
Source: miEAA, GO Annotations indirect mature

microRNAs (6):
mmu-miR-181a-5p mmu-miR-466q mmu-miR-5126 mmu-miR-541-5p mmu-miR-136-5p mmu-miR-124-5p

microRNA set: myoblast differentiation involved in skeletal muscle regeneration (GO:0014835)
